Organism: Mus musculus
Source: Enrichr library ESCAPE
Set type: gene sets from embryonic stem cell studies: binding targets, perturbation responses, interactions and screen hits
Resource: http://www.maayanlab.net/ESCAPE/

Genes (2163):
1700020L24Rik, 1700067P10Rik, 1810009A15Rik, 2510009E07Rik, 4831426I19RIK, 4930447C04Rik, 4933402J07Rik, 4933427D06Rik, 5730409E04Rik, 6820408C15Rik, 9530068E07Rik, A4galt, Loricrin, Abca1, Abca2, Abca5, Abcb1b, Abcc6, Abcg4, Abhd15, Abhd3, Abhd6, ABP1, Abtb2, Abtb3,
Acan, Ccr10, Ccr9, Aco2, Acot1, Acot12, Acot3, Acot5, Acot6, Acp5, Acrv1, Actg1, Actr10, Acyp2, Adam11, Adam12, Adamts15, Adamts17, Adamts2, Adamts3, Adamts1, Adamts7, Adamts8, Adap2, Adcy1, Adcy2,
Adcy3, Adcy5, Adcy7, Adcy8, Adgrb1, Adgrb2, Adgrb3, Adgre5, Adgrg6, Adgrl3, Adm, Adora1, Adora2b, Adra1d, Adra2a, Adra2b, Adra2c, Adrb1, Aen, Afap1, Afap1l2, Agap2, Aggf1, Agpat4, Agrn,
Agtpbp1, Ahcyl2, AI118078, AI314180, AI316807, AI317395, AI836003, Aif1l, Ak3, Akap19, Akna, Akp3, Akr1c18, Akt1, Alcam, Aldh1a2, Aldh1a3, Aldh5a1, Alg11, Alkbh3, Alkbh5, Aloxe3, Alyref, Amer2, Amph,
Anapc11, Angptl6, Ank, Ank1, Ankib1, Ankle2, Ankrd13a, Ankrd13b, Ankrd27, Ankrd37, Ankrd44, Ankrd63, Anks6, Anln, Anxa2, Anxa5, Anxa9, Aox4, Ap3s1, Apba1, Apba2, Apbb1ip, Apcdd1, Apln, Aplp1,
Apmap, Apoc1, App, Appl2, Aqp11, Aqp5, Aqr, Arap1, Arf1, Arhgap19, Arhgap20, Arhgap10, Arhgap26, Arhgap27, Arhgap31, Arhgef15, Arhgef17, Arhgef19, Arhgef26, Arhgef40, Arid3c, Arl4d, Arl6ip4, Armc10, Armh3,
Arnt2, Arpc5, Arrb1, Arrb2, Artn, Asb8, Ascl1, Ascl2, Ash2l, Asic1, Asic2, Asic4, Aspa, Aspdh, Asxl2, Atf1, Atf3, Atf7ip, Atg12, Atoh1, Atoh7, Atp12a, Atp1b2, Atp2b3, Atp5f1a,
Atp5f1b, Atp6v1d, Atp6v1e1, Atp8a1, Atp8b1, Atxn1, Atxn10, Atxn1l, Atxn7l3b, AU022252, Aurkb, Auts2, Axdnd1, Axin2, B3galt5, B3galt6, B3gat2, B3gnt6, B4galnt1, Baiap2, Barhl1, Barhl2, Barx1, Barx2, Bbx,
BC031181, BC048403, BC057022, BC061194, Bcan, Bcat1, Bcl11a, Bcl11b, Bcl3, Bcl6, Bcor, Bcr, Bdnf, Bend5, Bend6, Bet1, Bfsp1, Bhlhe22, Bhlhe23, Bhlhe40, Bhlhe41, Bicc1, Bik, Bin1, Blcap,
Blvrb, Bmerb1, Bmf, Bmi1, Bmp1, Bmp2, Bmp2k, Bmp4, Bmp7, Bnip3, Boll, Brd2, Brip1, Bsg, Btk, C130023O10Rik, C1ql1, C1ql2, C1ql4, C1qtnf4, C2cd5, Ca11, Ca15, Ca4, Ca7,
Cables1, Cabp7, Cachd1, Cacna1d, Cacna1g, Cacna1h, Cacna1i, Cacna2d2, Cacna2d3, Cacnb1, Cacng4, Cadm4, Cadps, Cadps2, Calca, Calcr, Camk1g, Camk2b, Camkk1, Cap2, Capn2, Capn8, Card19, Casc3, Caskin1,
Casp8, Casz1, Catip, Catsper3, Cav1, Cbln1, Cbln4, Cbx5, Ccbe1, Ccdc106, Ccdc110, Ccdc177, Ccdc28a, Ccer1, Ccn1, Ccnb1, Ccnd1, Ccnd2, Ccnh, Ccnl1, Cct3, Cd24a, Cd63, Cdc26, Cdc42ep1,
Cdh22, Cdh3, Cdh4, Cdk14, Cdk8, Cdkl4, Cdkn1a, Cdkn1b, Cds1, Cdx2, Cebpa, Cebpd, Cenpa, Cenpb, Cep57l1, Cep83, Cers6, Cfap96, Cgas, Cgrrf1, Chd3, Chd7, Chfr, Chl1, Chrac1,
Chrd, Chrm4, Chrnb2, Chst11, Chst15, Chst2, Chst7, Chst8, Chsy1, Chsy3, Cib2, Cideb, Cited1, Cited4, Clcf1, Cldn13, Cldn7, Clec11a, Clic6, Clip2, Clip4, Clmn, Clstn1, Cmc1, Cmtm8,
Cnih3, Cnksr2, Cnn2, Cnnm1, Cnot11, Cnppd1, Cntln, Cntnap1, Coasy, Cobll1, Col4a1, Col4a2, Col8a2, Colec12, Colgalt2, Commd3, Coq2, Corin, Coro6, Cox6c, Cox7a2l, Cpeb1, Cpeb2, Cpne5, Cpxm1,
Crabp1, Creb3l1, Creb3l3, Creg2, Crim1, Cripto, Crkl, Crtac1, Crtc3, Cry1, Cryga, Crygd, Csf1, Csgalnact1, Csmd1, Csrnp3, Ctdspl, Ctif, Ctrc, Ctsh, Cuedc1, Cux1, Cwh43, Cxcl14, Cxcr4,
Cxxc4, Cyfip2, Cpn1, Cyp1b1, Cyp24a1, Cyp26a1, Cyp2b23, Cyp2r1, Cyp2u1, Cyp4f39, Cyp4v3, Cyp51, Cyth3, D16Ertd472e, D1Pas1, Dab1, Dbndd1, Dbndd2, Dbp, Dbx1, Dbx2, Dcdc2a, Dctd, Dctn3, Dctn4,
Ddah1, Ddias, Ddit3, Ddit4, Ddx25, Ddx39b, Ddx4, Ddx54, Dennd2c, Dennd5b, Dglucy, Dhrs2, Dhrs3, Dhrs4, Dhrs7, Hrh2, Dhx37, Dhx9, Dipk1c, Disp3, Dlgap4, Dlk1, Dlk2, Dll1, Dll4,
Dlx2, Dlx3, Dlx4, Dlx5, Dmac2l, Dmbx1, Dmrt1, Dmrt2, Dmrt3, Dmrta1, Dmrta2, Dnaaf9, Dnah11, Dnaja4, Dnajb3, Dnajb4, Dnajc22, Dner, Dnmt3a, Doc2b, Dok6, Dpf3, Dph1, Dpp6, Dppa3,
Dpysl4, Dpysl5, Drc4, Drd5, Drgx, Dscaml1, Dtl, Dtx1, Duox2, Duoxa2, Dusp26, Dusp8, Dut, Dyrk3, E2f6, Ebf1, Ebf4, Ecd, Ecel1, Edil3, Ednrb, Eed, Eef1a1, Eef1d, Eef1e1,
Eef2, Eepd1, Efhd1, Efna3, Efna5, Efnb1, Efnb2, Efr3a, Egf, Egflam, Egln3, Egr1, Egr2, Egr3, Egr4, Eif1, Eif1a, Eif2ak2, Eif2b5, Eif2s1, Eif3f, Eif4b, Eif4e1b, Eif4g2, Eif4g3,
Eif5a2, Eipr1, Elfn1, Elfn2, Elovl3, Elovl4, Elovl5, Emilin2, Emilin3, En1, En2, Eno2, Eno3, Enox1, Enpp3, Epas1, Epb41, Nbl1, Epb41l3, Epha6, Ephb2, Ephx2, Ephx4, Eppk1, Eps8,
Ercc3, Ercc4, Espn, Ess2, Esyt3, Etf1, Ethe1, Etnk2, Ets1, Ets2, Eva1a, Eva1c, Evx1, Exosc3, Eya1, Eya4, F2r, F2rl1, F8a, Fads1, Fads3, Fam110c, Fam149b, Fam162a, Fam181b,
Fam184a, Fam184b, Fam217b, Fam3d, Fam78a, Fam98a, Farp1, Fbln1, Fbn2, Fbxl13, Fbxl21, Fbxl4, Fbxo15, Fbxo2, Fbxo32, Fbxo44, Fbxo46, Fcer2a, Fcgr3, Fdx2, Fermt1, Fev, Fezf2, Fgf12, Fgf14,
Fgf15, Fgf5, Fgf8, Fgf9, Fgfr2, Fgfr3, Fhdc1, Fhl2, Fhod3, Fibcd1, Fign, Fignl1, Fiz1, Fjx1, Fkbp5, Fkbp6, Flg2, Flii, Flt1, Fmnl1, Fmnl2, Fndc4, Fnip1, Fosl2, Foxa1,
Foxa2, Foxb1, Foxb2, Foxc1, Foxc2, Foxd1, Foxd2, Foxd3, Foxd4, Foxf1, Foxf2, Foxj2, Foxl1, Foxl2, Foxn4, Foxo3, Foxo6, Foxp2, Foxq1, Fpr3, Frem2, Fryl, Fscn1, Fscn2, Fst,
Ftl1, Fubp1, Fut2, Fut7, Fv1, Fyn, Fzd1, Fzd10, Fzd2, Fzd4, Fzd6, Fzd7, Fzd8, G3bp1, Gab1, Gab2, Gabra4, Gad1, Gadd45b, Gadd45g, Galnt10, Galnt13, Galnt16, Galnt17, Galnt4,
Galnt6, Galr3, Gap43, Gapdh, Gart, Gas1, Gata2, Gata3, Gata4, Gata5, Gata6, Gbgt1, Gbx1, Gbx2, Gcc2, Gcgr, Gchfr, Gdf7, Gdpd3, Gdpd5, Gfi1, Gfod1, Gfra2, Gfra3, Gh,
Ghsr, Gimap1, Gimap5, Gipc1, Git1, Git2, Gja3, Gja4, Gjb2, Gjb3, Gjc2, Glis1, Glis3, Glrb, Gm5124, Gm5468, Gm7276, Gmfb, Gnal, Gnas, Gng10, Gng12, Gng13, Gng4, Gns,
Golga7, Golim4, Gp1bb, Gp5, Gpa33, Gpat3, Gpc1, Gpc2, Gpc3, Gpc5, Gpc6, Gphn, Gpm6b, Gpr12, Gpr139, Gpr142, Gpr26, Gpr3, Gpx2, Gpx4, Grb10, Greb1, Grid1, Grik2, Grik3,
Grin2a, Grin2b, Grin2c, Grm3, Grm6, Grm7, Grm8, Grtp1, Grwd1, Gsdma3, Gstm5, Gstz1, Gtf2ird2, Gtf3a, Gucy2e, Gzmc, H1f10, H2-Ea, H2-Eb1, H2-T24, H2ac1, H2aj, H2ax, H2az1, H2bc1,
H3c13, H4c16, Hacd3, Hand2, Hapln4, Has1, Haus4, Hcfc2, Hcn1, Hcn2, Hcn4, Hcrtr1, Hdac2, Hdgfl3, Hecw2, Helb, Helt, Henmt1, Hes5, Hes6, Hes7, Hhipl1, Hipk2, Hipk4, Hivep2,
Hlcs, Hlx, Hmga2, Hmgb2, Hmgcr, Hmgn3, Hmox2, Hmx1, Hmx2, Hmx3, Hnrnpa1, Hnrnpa3, Hnrnpu, Homer2, Cpd, Hoxa1, Hoxa13, Hoxa2, Hoxa3, Hoxa4, Hoxa5, Hoxa6, Hoxa7, Hoxa9, Hoxb2, Hoxb3,
Hoxb4, Hoxb7, Hoxb9, Hoxc10, Hoxc12, Hoxc13, Hoxd1, Hoxd10, Hoxd12, Hoxd13, Hoxd3, Hoxd9, Hpcal1, Hpse, Hr, Hrh1, Hrk, Hs3st2, Hs3st3a1, Hs3st3b1, Hs3st5, Hs3st6, Hs6st2, Hs6st3, Hsd17b1,
Hsd17b2, Hsf5, Hsp90aa1, Hsp90ab1, Hsp90b1, Hspa8, Hspb1, Htr1b, Htr1f, Htr4, Htr5b, Htr7, Htra1, Htra4, Hyou1, Ica1l, Icam4, Icam5, Id4, Ier5, Iffo2, Ifitm2, Ifitm7, Ifnlr1, Ift172,
Igdcc4, Igf2r, Igfbp4, Igfbp5, Igfbp7, Igsf21, Ihh, Ikzf1, Il11, Il18, Il3ra, Impa2, Impact, Impdh2, Ina, Inha, Inhbb, Insm1, Insm2, Ints5, Ints7, Irf2, Irf8, Irs1, Irs4,
Irx1, Irx2, Irx3, Irx4, Irx5, Isl1, Isl2, Itga1, Itga8, Itgb5, Itpkb, Itpr2, Itprid2, Itpripl2, Jag1, Jak2, Jam2, Jarid2, Jazf1, Jdp2, Jph1, Jph3, Jpt1, Jun, Kank4,
Kazald1, Kbtbd12, Kbtbd6, Kcna2, Kcna7, Kcnc4, Kcnd2, Kcnd3, Kcng3, Kcnh1, Kcnh3, Kcnip1, Kcnj2, Kcnj4, Kcnk13, Kcnk2, Kcnk4, Kcnma1, Kcnmb4, Kcnn2, Kcnq4, Kcnq5, Kcns2, Kcnt1, Kcnu1,
Kcnv2, Kctd1, Kctd15, Kctd20, Kctd8, Kdm2a, Kdm3a, Kdm8, Kdr, Khdrbs2, Khdrbs3, Kif1a, Kif21a, Kif24, Kif26b, Kif2a, Kif3c, Kirrel3, Kiss1r, Kitl, Kl, Klf2, Klf3, Klf4, Klf9, Klhdc1,
Klhdc8a, Klhl14, Klhl15, Klhl24, Klhl28, Klhl40, Klhl9, Klrb1f, Mafa, Klrg2, Kremen1, Kremen2, Krit1, Krtap16-3, Krtap5-5, L2hgdh, L3mbtl3, Lactb2, Lamb1, Lancl3, Laptm4b, Larp1b, Lbh, Lbx1, Lbx2,
Lef1, Lekr1, Lemd1, Lep, Lepr, Lgals9, Lgi2, Lgi3, Lhcgr, Lhfpl3, Lhx1, Lhx2, Lhx9, Tbx1, Lmo2, Lmo4, Lnpep, Lonp1, Lonrf3, Lox, Lpar1, Lpgat1, Lratd1, Lrfn5, Lrp1b,
Lrp8, Lrrc3b, Lrrc4, Lrrc8b, Lrrc8c, Lrrn1, Lrtm2, Lsm2, Ltb, Ltb4r1, Ltb4r2, Ltk, Ltn1, Lum, Ly6e, Ly6f, Ly6h, Lypd1, Lyrm7, Lysmd2, Lyzl4, Lzts1, Mab21l1, Macir, Macrod2,
Maea, Mael, Maf, Mafb, Mafk, Mal2, Man1a2, Man1c1, Man2a1, Map3k5, Gck, Gckr, Map6, Map7d2, Mapkapk2, Mapt, Mark1, Mark3, Mars2, Matk, Matn4, Mc4r, Mcl1, Mcoln2, Mcoln3,
Mcts2, Mcub, Mdfi, Mdga1, Mdga2, Med22, Megf11, Megf9, Meox2, Mepce, Mest, Mettl27, Mex3a, Mex3d, Mfap2, Mfap3l, Mfn1, Mfsd1, Mfsd11, Mgat3, Mgat4f, Mgll, Mgme1, Mid1ip1, Mif,
Miga2, Miip, Mims2, Mix23, Mkrn1, Mkrn3, Mkx, Mllt3, Mlxipl, Mmp10, Mmp15, Mmp17, Mmp1b, Mmp25, Mmp28, Mn1, Mnx1, Moap1, Mob1b, Morc3, Morc4, Moxd1, Mpp2, Mpped1, Mpst,
Mroh5, Mrps14, Mrps18b, Mrps25, Mrps30, Mrtfa, Ms4a10, Msc, Msh2, Msi1, Msrb3, Msx1, Msx2, Mtdh, Mto1, Mtr, Mtus2, Mvb12b, Mxi1, Myb, Mycn, Myl7, Myo5a, Myo5b, Myrip,
N28178, N4bp2l1, Nacc2, Nags, Naif1, Nap1l5, Napb, Napg, Nat8l, Ncam1, Ncam2, Ncapg2, Nck1, Ncoa1, Ncs1, Ndn, Ndnf, Ndst2, Ndufa1, Nebl, Necab2, Nectin1, Nefh, Nefm, Negr1,
Neil3, Nek1, Nell1, Neto2, Neurl1b, Neurod2, Neurod6, Neurog1, Nfatc1, Nfatc2, Nfia, Nfic, Nfil3, Nfix, Ngef, Ngfr, Nhlh2, Nhlrc1, Nhs, Nicol1, Nin, Nipa2, Nkain2, Nkain3, Nkapl,
Nkd2, Nkiras1, Nkx1-2, Nkx2-1, Nkx2-2, Nkx2-3, Nkx2-5, Nkx2-9, Nkx3-1, Nkx3-2, Nkx6-1, Nkx6-2, Nlgn1, Nln, Nmu, Nnat, Nnt, Nog, Myc, Nol7, Nomo1, Nop56, Nop58, Nopchap1, Nos1ap,
Notch4, Npas2, Npas3, Nphs2, Npnt, Nppc, Npr3, Nptx1, Nptx2, Nptxr, Nr0b1, Nr2e1, Nr2f1, Nr2f2, Nr3c1, Nr4a3, Nr5a1, Nrcam, Nrg3, Nrn1, Nrp2, Nrxn1, Nsd2, Nt5dc3, Nt5e,
Ntmt1, Ntn1, Ntn4, Ntng2, Ntrk2, Ntrk3, Nucks1, Nudt2, Nupr1, Nxph4, Obsl1, Ocln, Odf2l, Ogfod2, Olig2, Olig3, Onecut1, Onecut2, Onecut3, Ophn1, Oplah, Optn, Or10a48, Or10al7, Or10q3,
Or13p3, Id3, Or2y16, Or4a72, Or4f62, Or4k15b, Or51f1e, Or5p6, Or5p78, Or5w19, Or8b42, Or8k16, Or9a7, Orc2, Osbpl5, Osbpl6, Osr2, Otp, Otx1, Otx2, Ovol1, Ovol2, Oxct1, Oxtr, P2rx4,
P2rx5, P2rx7, P2ry1, P2ry2, P3h1, P4ha2, Pacsin1, Pak1ip1, Pak5, Pakap, Pank4, Panx1, Panx2, Papolb, Paqr4, Paqr6, Paqr9, Pard6b, Parp12, Parp8, Parva, Pax1, Pax2, Pax7, Pax9,
Pbx3, Pcdh1, Pcdh10, Pcdh11x, Pcdh17, Pcdh7, Pcdh8, Pcdha1, Pcdha11, Pcdha12, Pcdha3, Pcdha4, Pcdha8, Pcdha9, Pcdhac2, Pcdhb17, Pcdhb21, Pcdhga10, Pcdhga11, Pcdhga12, Pcdhga4, Pcdhga8, Pcdhga9, Pcdhgb2, Pcdhgb4,
Pcdhgb5, Pcdhgb6, Pcdhgb7, Pcdhgb8, Pcsk9, Pde10a, Pde11a, Pde3a, Pde3b, Pde4dip, Pde6a, Pdgfc, Pdhx, Pdlim2, Pdlim4, Pds5b, Pdzd8, Peg10, Peli2, Pelo, Penk, Pex14, Pfdn4, Pfkfb3, Pfkl,
Pfkp, Pfn1, Pgam1, Pgap4, Pgbd5, Pgk1, Pgr, Phf19, Phf2, Phf21b, Phf5a, Phka1, Phlda3, Phox2a, Phox2b, Pi4k2b, Pias2, Pigq, Pigyl, Pik3cg, Pim3, Pink1, Pip5k1a, Pitx1, Pitx2,
Pitx3, Pkig, Pkp2, Plaat1, Plagl1, Plcb1, Plcl2, Pld5, Plek2, Plekhf2, Plekhg4, Plekhh2, Plekhh3, Plekhm3, Plk2, Pllp, Plod2, Pls1, Plscr4, Plvap, Plxna1, Plxna2, Plxnc1, Plxnd1, Pm20d2,
Pmaip1, Pnpla1, Poc1b, Podxl, Pogk, Polm, Rbp4, Polr2m, Polrmt, Pomt2, Pon2, Popdc1, Popdc3, Pou2f3, Pou3f1, Pou3f2, Pou3f3, Pou4f1, Pou4f2, Pou4f3, Ppan, Ppara, Ppl, Ppm1e, Ppm1l,
Ppp1cc, Ppp1r10, Ppp1r14c, Ppp1r15b, Ppp1r16b, Ppp1r35, Ppp1r9b, Ppp2r2b, Ppp2r2c, Ppp3ca, Ppp3cc, Ppp4r3b, Pramel1, Pramel12, Prdm14, Prdm16, Prdm6, Prdm8, Prdx1, Mbp, Prickle1, Prickle2, Prkaa2, Prkag2, Prkar1b,
Prkca, Prkce, Prkch, Pkd2, Prkg1, Prkg2, Rax, Prmt2ip, Prmt5, Prmt8, Proser2, Prox1, Prpf39, Prpf4, Prr14, Prr15, Prr16, Prr18, Prrx2, Prss48, Prss54, Psmb8, Psmd3, Psmd7, Psrc1,
Ptch1, Ptf1a, Ptgdr, Ptger3, Ptgr3, Pth1r, Ptpdc1, Ptpn13, Ptpn14, Ptpn18, Ptpn5, Ptprg, Ptprj, Ptprm, Ptpro, Ptprs, Ptprt, Ptx3, Pus3, Pwp1, Pwwp2b, Pxdn, Pxt1, Pygo1, Qrfprl,
R3hdm4, Rab23, Rab31, Rab32, Rab35, Rab3gap1, Rab6b, Rabggtb, Rack1, Rai1, Rapgef4, Rasd1, Rasef, Rasgrf1, Rasgrf2, Rasgrp1, Rasip1, Rasl10a, Rassf10, Rassf2, Rassf5, Raver2, Rbak, Rbm24, Rbmxl1,
Rbmxl2, Rbp3, Rbpjl, Rcan2, Rcbtb1, Rcor2, Rcsd1, Rdm1, Reep1, Reln, Repin1, Resf1, Ret, Rfc5, Rftn1, Rfx4, Rfxap, Rgcc, Rgl3, Rgma, Rgmb, Rgs17, Rgs2, Rgs20, Rgs7bp,
Rgs9bp, Rhbdf2, Rhbg, Rhcg, Rhobtb1, Rhobtb2, Rhobtb3, Rhoq, Rhox8, Rims2, Rin3, Ring1, Riox1, Riox2, Cck, Ripk4, Ripor2, Ripply3, Rita1, Rlig1, Rmp24, Rnf113a1, Rnf125, Rnf128, Rnf130,
Rnf144a, Rnf150, Rnf167, Rnf168, Rnf215, Rnf220, Rnpep, Robo1, Ror2, Rorb, Rpe, Rpl10a, Rpl11, Rpl13, Rpl13a, Rpl15, Rpl17, Rpl19, Rpl21, Rpl23, Rpl23a, Rpl3, Rpl31, Rpl36a, Rpl37,
Rpl38, Rpl39, Rpl7a, Rpp38, Rprm, Rprml, Rps11, Rps12, Rps15, Rps15a, Rps17, Rps19, Rps27a, Rps29, Rps3a1, Rps4x, Rps6ka4, Rps8, Rps9, Rragd, Rrn3, Rspo1, Rsrp1, Rtl1, Rtl6,
Rtn4r, Rtn4rl1, Rtn4rl2, Rtp4, Rtraf, Runx1, Rxfp3, Rybp, Ryr2, S1pr4, Sall3, Samd12, Samd4, Samd5, Satb1, Satb2, Sbno1, Sbspon, Scand1, Scara3, Scarb2, Scgb3a1, Scn5a, Scrt1, Scube3,
Sdc1, Sdc4, Sdcbp, Sdf4, Sdk1, Sdk2, Sec24c, Sel1l3, Selenoi, Sema3d, Sema3f, Sema4g, Sema5a, Sema5b, Sema6a, Sema6d, Sema7a, Senp6, Septin1, Septin10, Septin5, Serpinb6a, Sesn1, Sez6, Sez6l,
Sfrp2, Sfrp5, Sp5, Sftpc, Sftpd, Sgce, Sgip1, Spp1, Sgpp1, Sgpp2, Sh2b2, Sh2d3c, Sh3bp5, Sh3glb2, Sh3pxd2b, Sh3rf2, Shank3, Shc4, She, Shh, Shisa2, Shisa3, Shisa6, Shkbp1, Shmt2, Sidt1, Sigmar1,
Sim2, Sirpa, Six2, Six3, Six5, Six6, Ska1, Skor1, Slc10a7, Slc15a1, Slc16a11, Slc16a14, Slc16a2, Slc16a3, Slc16a8, Slc17a7, Slc17a9, Slc18a2, Slc18a3, Slc1a1, Slc1a2, Slc1a6, Slc20a2, Slc22a17, Slc22a3,
Slc24a4, Slc25a11, Gda, Slc25a25, Slc25a31, Slc25a33, Slc25a48, Slc27a2, Slc29a1, Slc2a1, Slc2a3, Slc2a9, Slc30a10, Slc30a2, Slc30a3, Slc32a1, Slc35b2, Slc35d3, Slc35e3, Slc35f1, Slc38a2, Slc39a8, Slc3a2, Slc41a2, Slc45a2,
Slc51a, Slc6a17, Slc6a20a, Slc6a5, Slc6a9, Slc7a10, Slc7a2, Slc9a2, Slc9a3, Slc9a7, Slco2a1, Slco3a1, Slco4a1, Slco5a1, Slit1, Slit2, Slit3, Slk, Smad6, Smarca2, Smarcd3, Smc1b, Smc3, Smox, Snap91,
Sncaip, Sncb, Snrnp48, Sntb1, Sntg1, Snx18, Snx5, Snx7, Sobp, Socs1, Socs3, Socs7, Sod3, Sohlh2, Son, Sorcs3, Sowaha, Sowahb, Sowahd, Sox1, Sox13, Sox17, Sox18, Sox2, Sox21,
Sox3, Sox30, Sox4, Sox9, Sp8, Spag4, Spag8, Spart, Spata22, Spata3, Spats2l, Spdye4b, Speg, Sphk1, Spink2, Spmap2l, Spns1, Spop, Sppl3, Sptbn4, Spty2d1, Srd5a3, Srrm1, Srsf12, Srsf2,
Srsf9, Ssbp2, Ssr3, Sstr2, Sstr3, Sstr4, Ssx2ip, St14, St3gal4, St3gal6, St6gal2, St8sia2, St8sia3, St8sia4, St8sia5, Stag3, Stard10, Stau2, Stc2, Steap2, Stk32c, Stk39, Stx17, Stxbp1, Stxbp6,
Styxl2, Sulf2, Sumf2, Sumo3, Surf1, Surf2, Svep1, Svil, Sycp1, Synj2, Sypl2, Syt10, Syt12, Syt16, Syt17, Syt2, Syt6, Syt7, Syt9, T, Taar1, Taar7d, Tada1, Taf1c, Taf7l,
Tal1, Tamalin, Tanc2, Tbc1d1, Tbc1d12, Tbc1d13, Tbc1d4, Tbr1, Tbx15, Tbx18, Tbx2, Tbx20, Tbx21, Tbx4, Tbx5, Tcam1, Tcerg1l, Me1, Tcf12, Tcf21, Tcfl5, Tcl1, Tdg, Tdrd1, Tdrd6, Tdrkh,
Tenm4, Terb1, Terf1, Tesc, Tex12, Tex19.2, Tfap2a, Tfap2c, Tfap2e, Tgfb1, Tgfb2, Tgfbr1, Tgfbr2, Tgm2, Thbd, Thbs1, Them6, Them7, Thnsl2, Thpo, Thrb, Tifa, Tigd5, Timp2, Tlcd1,
Tlcd3a, Tlcd4, Tle3, Tlx1, Tlx2, Tlx3, Tm4sf20, Tm6sf1, Tmcc3, Tmeff2, Tmem108, Tmem132e, Tmem150a, Tmem151a, Tmem158, Tmem178, Tmem215, Tmem220, Tmem229a, Tmem267, Tmem44, Tmem50a, Tmod1, Tmprss12, Tmsb15a,
Tmtc1, Tmtc2, Tmtc4, Tnfaip8l3, Tnfrsf11a, Tnfrsf21, Tnfrsf25, Tnfsf13, Tnp2, Tnrc18, Tnxb, Tob2, Tom1l1, Top1, Tor1b, Tpbg, Tpd52, Tpra1, Trappc12, Trib2, Trim17, Trim24, Trim32, Trim42, Trim44,
Trim47, Trim50, Trim62, Trim68, Trim71, Trim80, Trnp1, Trp53i11, Trp53i13, Trp73, Trpc1, Trpc6, Trpv4, Tsacc, Tshr, Tshz1, Tshz3, Tsnax, Tspan18, Tspan2, Tspoap1, Tst, Ttc19, Ttll4, Ttll9,
Ttyh3, Tub, Tubb5, Twist1, Twist2, Txnip, Txnl4a, Uap1l1, Ubald2, Ubash3b, Ube2j1, Ube2s, Ubr7, Ufsp2, Ugcg, Uggt2, Ugt1a2, Unc13b, Unc5b, Unc5c, Unc5d, Uncx, Usp25, Usp29, Usp44,
Ust, Uts2r, Vamp2, Vamp3, Vamp5, Vangl1, Vav2, Vav3, Vax2, Vcan, Vdac1, Vegfa, Vgll2, Vill, Vipr1, Vipr2, Vldlr, Vopp1, Vps4a, Vsig2, Vstm2a, Vstm2b, Vstm2l, Vwa2, Vwc2,
Wasf3, Wdr20, Wdr86, Wee1, Wfdc2, Whrn, Wnk2, Wnt1, Wnt2, Wnt4, Wnt5a, Wnt5b, Wnt6, Wnt7b, Wnt9a, Wnt9b, Wrap73, Wsb1, Wscd2, Xkr4, Xkr9, Xrn2, Yaf2, Yif1a, Ylpm1,
Zbtb16, Zbtb37, Zbtb39, Zbtb7c, Zcchc3, Zcwpw1, Zdhhc14, Zdhhc19, Zdhhc2, Zeb2, Zer1, Zfas1, Zfhx4, Zfp185, Zfp280d, Zfp335, Zfp36l2, Zfp382, Zfp445, Zfp46, Zfp503, Zfp516, Zfp521, Zfp524, Zfp536,
Zfp553, Zfp566, Zfp568, Zfp57, Zfp575, Zfp579, Zfp629, Zfp706, Zfp768, Zfp771, Zfp800, Zfp809, Zfp810, Zfp865, Zfp872, Zfp958, Zfpm1, Zfpm2, Zhx1, Zic2, Zmat3, Zmiz1, Znfx1, Znrf4, Zranb2,
Zrsr2-ps1, Zscan20, Zscan5b, Zswim1, Zswim5, Zxdc, Zyg11b

Gene set: mESC H3K9me3 19884255
Study: PMID:19884255
